Organism: Macaca mulatta
Source: Gene Ontology annotations
Aspect: biological process
Evidence codes: IEA electronic annotation

Genes annotated directly (1):
- PLA2G2D (phospholipase A2 group IID): involved in, IEA

Further genes annotated to more specific terms (4):
CCR7, MAMU-E, PARK7, ZP3

GO term: regulation of acute inflammatory response to antigenic stimulus
Any process that modulates the frequency, rate, or extent of an acute inflammatory response to an antigenic stimulus.
Identifier: GO:0002864
Parent terms: is a regulation of acute inflammatory response; is a regulation of inflammatory response to antigenic stimulus
Regulates: regulates acute inflammatory response to antigenic stimulus
Child terms with annotated genes: positive regulation of acute inflammatory response to antigenic stimulus (4); regulation of hypersensitivity (3)
